# ERLOTINIB

Organism: Homo sapiens
Source: DGIdb

Targets (58):
- ABCB1 (ATP binding cassette subfamily B member 1): PharmGKB
- ABCG2 (ATP binding cassette subfamily G member 2 (JR blood group)): PharmGKB
- ABL1 (ABL proto-oncogene 1, non-receptor tyrosine kinase): DTC
- ALK (ALK receptor tyrosine kinase): DTC, JAX-CKB
- APC (APC regulator of Wnt signaling pathway): JAX-CKB
- AR (androgen receptor): DTC
- ARF1 (ARF GTPase 1): PharmGKB
- AURKB (aurora kinase B): DTC
- BIRC5 (baculoviral IAP repeat containing 5): NCI
- BLK (BLK proto-oncogene, Src family tyrosine kinase): DTC
- BRAF (B-Raf proto-oncogene, serine/threonine kinase): CIViC, JAX-CKB
- CBL (Cbl proto-oncogene): JAX-CKB
- CLK4 (CDC like kinase 4): DTC
- CYP1A2 (cytochrome P450 family 1 subfamily A member 2): PharmGKB
- CYP2D6 (cytochrome P450 family 2 subfamily D member 6 (gene/pseudogene)): NCI
- CYP3A4 (cytochrome P450 family 3 subfamily A member 4): PharmGKB
- CYP3A5 (cytochrome P450 family 3 subfamily A member 5): PharmGKB
- DDR2 (discoidin domain receptor tyrosine kinase 2): CGI, CIViC, DoCM
- DVL2 (dishevelled segment polarity protein 2): PharmGKB
- EGFR (epidermal growth factor receptor): inhibitor; CGI, CIViC, COSMIC, CancerCommons, ClearityFoundationBiomarkers, ClearityFoundationClinicalTrial, DTC, DoCM, FDA, GuideToPharmacology, MyCancerGenome, OncoKB, PharmGKB, TALC, TEND, TTD, TdgClinicalTrial
- ERBB2 (erb-b2 receptor tyrosine kinase 2): DTC, PharmGKB
- ERBB3 (erb-b2 receptor tyrosine kinase 3): PharmGKB
- ERBB4 (erb-b2 receptor tyrosine kinase 4): DTC, PharmGKB
- ERRFI1 (ERBB receptor feedback inhibitor 1): CIViC
- FGFR3 (fibroblast growth factor receptor 3): CIViC
- FGFR4 (fibroblast growth factor receptor 4): CIViC
- FLT1 (fms related receptor tyrosine kinase 1): DTC
- FLT4 (fms related receptor tyrosine kinase 4): DTC
- FRK (fyn related Src family tyrosine kinase): DTC
- HIPK4 (homeodomain interacting protein kinase 4): DTC
- IGF1R (insulin like growth factor 1 receptor): CGI
- JAK2 (Janus kinase 2): DTC
- KDR (kinase insert domain receptor): DTC
- KRAS (KRas proto-oncogene, GTPase): CIViC, ClearityFoundationBiomarkers
- LTK (leukocyte receptor tyrosine kinase): DTC
- LYN (LYN proto-oncogene, Src family tyrosine kinase): DTC
- MAP3K1 (mitogen-activated protein kinase kinase kinase 1): PharmGKB
- MAPK1 (mitogen-activated protein kinase 1): CIViC
- MET (MET proto-oncogene, receptor tyrosine kinase): DTC, OncoKB, PharmGKB
- MINK1 (misshapen like kinase 1): DTC
- MKNK2 (MAPK interacting serine/threonine kinase 2): DTC
- NF1 (neurofibromin 1): CGI
- NF2 (NF2, moesin-ezrin-radixin like (MERLIN) tumor suppressor): CGI
- NRG1 (neuregulin 1): CIViC
- NUP62 (nucleoporin 62): PharmGKB
- PIK3CA (phosphatidylinositol-4,5-bisphosphate 3-kinase catalytic subunit alpha): CIViC
- PKN2 (protein kinase N2): DTC
- PRKD2 (protein kinase D2): DTC
- PTEN (phosphatase and tensin homolog): CIViC, ClearityFoundationBiomarkers
- RET (ret proto-oncogene): DTC
- ROS1 (ROS proto-oncogene 1, receptor tyrosine kinase): JAX-CKB
- SLCO2B1 (solute carrier organic anion transporter family member 2B1): inhibitor; GuideToPharmacology
- SLK (STE20 like kinase): DTC
- SYK (spleen associated tyrosine kinase): DTC
- TP53 (tumor protein p53): JAX-CKB
- UGT1A1 (UDP glucuronosyltransferase family 1 member A1): PharmGKB
- UHRF1 (ubiquitin like with PHD and ring finger domains 1): PharmGKB
- YES1 (YES proto-oncogene 1, Src family tyrosine kinase): DTC
